abnormal testis weight
Mus musculus (genes given as human orthologs), Harmonizome dataset MPO Gene-Phenotype Associations

anomaly in the average weight of the male reproductive glands (Mammalian Phenotype Ontology, MP_0004850)

Link: http://www.informatics.jax.org/searches/Phat.cgi?id=MP:0004850
Set type: phenotype
Association: gene-phenotype associations from phenotyping studies of knockout mice
Measurement: association by various assays depending on phenotype

Genes (216):
ACVR2A, ADIPOR2, ADRA1B, AGO4, AHR, AKAP9, ALKBH1, ALKBH5, AQP8, AR, ARL4A, ASPM, ASZ1, ATAT1, ATR, BAX, BCL2L2, BCO2, BGLAP, BMAL1, BMP8B, BOLL, BUB1, CADM1, CAMK4,
CCNA1, CCND2, CDK4, CDKN2A, CHST8, CHTF18, CIB1, CNBD2, CNOT7, CPEB1, CREM, CRISP1, CSF1, CTSV, CUL4A, CYP19A1, DDX25, DEDD, DHH, DKKL1, DMC1, DMRTC2, DND1, DPY19L2, DYNLT2,
EGR1, EGR4, EHD1, EHD4, EIF2S2, EIF4G3, ELOVL2, ENO4, EPB41L2, ESR1, ETV5, EXO1, FADS2, FANCA, FANCC, FANCG, FMR1, FNDC3A, FSHB, FSHR, FYN, GAL, GAL3ST1, GHR, GJA1,
GNRHR, GOLGA3, GPRC6A, GSTK1, GTF2A1, HIP1, HORMAD1, HORMAD2, HSF2, HSP90AA1, HSPA2, HSPA4, ING2, INHA, INHBA, JMJD1C, KATNAL1, KDM3A, KIF18A, KISS1, KISS1R, KIT, KITLG, LAMA2, LEP,
LGR4, LHCGR, LIMK2, LIPE, LOC101929327, M1AP, MAD2L2, MAP2, MARK2, MCM8, MEI4, MEIOB, MNS1, MOV10L1, MSH4, MSH5, MYBL1, NANOS2, NANOS3, NCOA2, NKX2-1, NOS1, NOS2, NPHP1, NR0B1,
NR0B2, NR2C2, NR5A1, NXF2, OTX2, OVOL1, PAFAH1B2, PAPOLB, PATZ1, PAX8, PCSK1, PHF13, PICK1, PIN1, PIWIL1, PIWIL2, PIWIL4, PLCB1, PLK4, PRDM1, PRDM9, PRDX4, PROKR2, PSAP, PTDSS2,
PTH2, PTP4A2, PTTG1, PUM1, PUM2, RABL2A, RAD18, RAD51C, ROR2, RXFP1, RXFP2, SAFB, SEPTIN12, SH2B1, SIRT1, SLC14A1, SLC14A2, SLC19A2, SLC25A31, SMC1B, SNORD50A, SNORD50B, SNRPE, SOHLH1, SOX3,
SOX8, SPATA22, SPINK2, SPMAP2, SPO11, STRBP, STUB1, STX2, SULT1E1, SUN1, SYCE2, SYCP1, SYCP2, SYCP3, TAF4B, TAF7L, TASP1, TBC1D20, TBC1D4, TBPL1, TDRD5, TDRD9, TERT, TEX14, TEX15,
TIMP1, TKT, TMF1, TNF, TP53, TPST2, UBE2B, UBE3A, UTP14C, VDR, VGF, VPS54, XPA, ZC3HC1, ZNF274, ZNF384
